# isopentenyl-diphosphate delta-isomerase activity (GO:0004452)

Organism: Homo sapiens
Source: miEAA, GO Annotations indirect mature

microRNAs (5):
hsa-let-7b-5p, hsa-miR-192-5p, hsa-miR-193b-3p, hsa-miR-215-5p, hsa-miR-26b-5p
